Set: pak4
Species: Homo sapiens
Database: Harmonizome dataset GeneRIF Biological Term Annotations
Description: p21 protein (Cdc42/Rac)-activated kinase 4. PAK proteins, a family of serine/threonine p21-activating kinases, include PAK1, PAK2, PAK3 and PAK4. PAK proteins are critical effectors that link Rho GTPases to cytoskeleton reorganization and nuclear signaling. They serve as targets for the small GTP binding proteins Cdc42 and Rac and have been implicated in a wide range of biological activities. PAK4 interacts specifically with the GTP-bound form of Cdc42Hs and weakly activates the JNK family of MAP kinases. PAK4 is a mediator of filopodia formation and may play a role in the reorganization of the actin cytoskeleton. Multiple alternatively spliced transcript variants encoding distinct isoforms have been found for this gene. [provided by RefSeq, Jul 2008] (NCBI Entrez Gene Database, 10298)
Set type: biological term
Association: gene-biological term associations from literature-supported statements describing functions of genes
Measurement: association by literature curation

Genes (31):
- ARHGEF2 (Rho/Rac guanine nucleotide exchange factor 2)
- ARHGEF6 (Rac/Cdc42 guanine nucleotide exchange factor 6)
- CASP8 (caspase 8)
- CDC42 (cell division cycle 42)
- CDK5RAP3 (CDK5 regulatory subunit associated protein 3)
- CFL1 (cofilin 1)
- CTNND1 (catenin delta 1)
- DGCR6L (DiGeorge syndrome critical region gene 6 like)
- FGF7 (fibroblast growth factor 7)
- FGFR2 (fibroblast growth factor receptor 2)
- HGF (hepatocyte growth factor)
- ITGAV (integrin subunit alpha V)
- ITGB5 (integrin subunit beta 5)
- KRAS (KRas proto-oncogene, GTPase)
- LIMK1 (LIM domain kinase 1)
- MIR145 (microRNA 145)
- MMP2 (matrix metallopeptidase 2)
- PAK1 (p21 (RAC1) activated kinase 1)
- PAK4 (p21 (RAC1) activated kinase 4)
- PAK5 (p21 (RAC1) activated kinase 5)
- PARD6B (par-6 family cell polarity regulator beta)
- PRKCE (protein kinase C epsilon)
- PRKD1 (protein kinase D1)
- RAC1 (Rac family small GTPase 1)
- RIOK3 (RIO kinase 3)
- SRC (SRC proto-oncogene, non-receptor tyrosine kinase)
- SSH1 (slingshot protein phosphatase 1)
- STK26 (serine/threonine kinase 26)
- TNF (tumor necrosis factor)
- TNFRSF1A (TNF receptor superfamily member 1A)
- TRADD (TNFRSF1A associated via death domain)
